# lethal congenital contracture syndrome 7

Organism: Homo sapiens
Source: GenCC gene-disease validity submissions

Genes (1):
- CNTNAP1 (contactin associated protein 1): strong (autosomal recessive, Labcorp Genetics (formerly Invitae)) PMID:11395000 PMID:24319099; strong (autosomal recessive, G2P) PMID:24319099

Identifier: MONDO:0014569
